# tRNA (guanine(37)-N1)-methyltransferase activity

Organism: Homo sapiens
Source: Gene Ontology annotations
Aspect: molecular function
Evidence codes: IEA electronic annotation

Catalysis of the reaction: S-adenosyl-L-methionine + guanine(37) in tRNA = N(1)-methylguanine(37) in tRNA + S-adenosyl-L-homocysteine.

Genes annotated directly (1):
- TRMT5 (tRNA methyltransferase 5): enables, IEA

Identifier: GO:0052906
Synonyms: tRNA (guanine(37)-N(1))-methyltransferase activity; tRNA (guanosine(37)-N(1))-methyltransferase activity; tRNA (guanosine(37)-N1-)-methyltransferase activity
Parent terms: is a tRNA (guanine) methyltransferase activity
